Organism: Homo sapiens
Source: miEAA, miRPathDB GO Cellular component mature

microRNAs (20):
hsa-miR-8053, hsa-miR-1537-3p, hsa-miR-6750-5p, hsa-miR-301b-3p, hsa-miR-206, hsa-miR-19b-3p, hsa-miR-3615, hsa-miR-148a-3p, hsa-miR-1-3p, hsa-miR-3158-5p, hsa-miR-214-3p, hsa-miR-19a-3p, hsa-miR-126-3p, hsa-miR-130b-3p, hsa-miR-130a-3p, hsa-miR-152-3p, hsa-miR-6822-5p, hsa-miR-9-5p, hsa-miR-7-5p, hsa-miR-423-3p

microRNA set: early endosome
